Organism: Caenorhabditis elegans
Source: WormEnrichr library Coexpression Predicted GO Biological Process 2018
Set type: genes predicted for the term from their co-expression with genes already linked to it

Genes (73):
- ani-1 (Anillin-like protein 1)
- apc-1 (Anaphase-promoting complex subunit 1)
- apc-17 (Anaphase-promoting complex subunit 1)
- aspm-1 (Calponin-homology (CH) domain-containing protein)
- athp-2 (Bromodomain adjacent to zinc finger domain protein 1A)
- atm-1 (Serine/threonine-protein kinase ATM)
- bmk-1 (Kinesin-like protein)
- capg-1 (Condensin complex subunit capg-1)
- cdl-1 (Histone RNA hairpin-binding protein)
- cyk-4 (Rac GTPase-activating protein 1)
- dcr-1 (Death-promoting deoxyribonuclease)
- efl-1 (E2F/DP family winged-helix DNA-binding domain-containing protein)
- emb-5 (Suppressor of Ty 6 homolog)
- evl-14 (Cnd1 domain-containing protein)
- fcd-2 (FANCD2)
- gcn-2 (Eukaryotic translation initiation factor 2-alpha kinase gcn-2)
- gon-4 (GON-4-like protein)
- hcp-6 (Condensin-2 complex subunit hcp-6)
- hel-1 (Spliceosome RNA helicase DDX39B homolog)
- him-1 (Structural maintenance of chromosomes protein 1)
- hsr-9 (Protein hsr-9)
- icp-1 (Inner centromere protein ARK-binding domain-containing protein)
- isw-1 (Chromatin-remodeling complex ATPase chain isw-1)
- jmjd-2 (Lysine-specific demethylase 4)
- kle-2 (Condensin-2 complex subunit kle-2)
- let-363 (Target of rapamycin homolog)
- let-418 (Protein let-418)
- lex-1 (Tat-binding homolog 7)
- lin-13 (Zinc finger protein lin-13)
- lin-35 (Retinoblastoma-like protein homolog lin-35)
- lin-53 (putative histone-binding protein lin-53)
- lin-65 (ML domain-containing protein;RING-type domain-containing protein;uncharacterized protein)
- lsy-12 (Histone acetyltransferase lsy-12)
- mcd-1 (Modifier of cell death)
- mcm-7 (DNA replication licensing factor MCM7)
- mes-4 (Histone-lysine N-methyltransferase mes-4)
- mtk-1 (Protein kinase domain-containing protein)
- mtr-4 (mRNA transport homolog 4)
- nfi-1 (Nuclear factor I family protein)
- npp-10 (Nuclear pore complex protein Nup98)
- npp-21 (TPR_MLP1_2 domain-containing protein)
- npp-3 (Nuclear Pore complex Protein)
- npp-6 (NUP160 middle TPR domain-containing protein)
- npp-8 (Nucleoporin Nup133/Nup155-like C-terminal domain-containing protein;Nucleoporin Nup133/Nup155-like N-terminal domain-containing protein;Nucleoporin_N domain-containing protein)
- pbrm-1 (Bromo domain-containing protein;HMG box domain-containing protein)
- pig-1 (Maternal embryonic leucine zipper kinase)
- pola-1 (DNA polymerase)
- pole-1 (DNA polymerase epsilon catalytic subunit)
- pqe-1 (Putative RNA exonuclease pqe-1)
- prp-8 (Pre-mRNA-splicing factor 8 homolog)
- rbr-2 (Lysine-specific demethylase rbr-2)
- rgr-1 (Mediator of RNA polymerase II transcription subunit 14)
- rod-1 (Kinetochore-associated protein rod-1)
- scc-1 (Sister chromatid cohesion protein 1)
- scc-3 (Cohesin subunit scc-3)
- sdc-1 (C2H2-type domain-containing protein;Zinc finger protein sdc-1)
- sftb-1 (Splicing factor 3B subunit 1 domain-containing protein)
- smc-4 (Structural maintenance of chromosomes protein 4)
- smgl-2 (ATP-dependent RNA helicase DHX34)
- spdl-1 (Spindly-like protein spdl-1)
- spr-5 (Lysine-specific histone demethylase 1)
- spt-5 (Transcription elongation factor SPT5)
- sur-2 (Mediator of RNA polymerase II transcription subunit 23)
- tam-1 (RING-type domain-containing protein)
- teg-4 (Splicing factor 3B subunit 3)
- tim-1 (Protein timeless homolog)
- top-2 (DNA topoisomerase 2 top-2)
- trr-1 (Transcription-associated protein 1)
- ubr-5 (E3 ubiquitin-protein ligase UBR5)
- wapl-1 (WAPL domain-containing protein;Wings apart-like protein homolog 1)
- xnp-1 (Transcriptional regulator ATRX homolog)
- xpo-1 (Exportin-1 C-terminal domain-containing protein;Importin N-terminal domain-containing protein)
- zen-4 (Kinesin-like protein)

Gene list: histone lysine methylation (GO:0034968)
